GOBP_REGULATION_OF_MYOBLAST_PROLIFERATION
Mus musculus, MSigDB 2026.2.Mm, GO biological process

regulation of myoblast proliferation

Exact source: GO:2000291

Members (19):
Ankrd2, Atf2, Csf1r, Gata6, Igf1, Kcna5, Klhl41, Megf10, Meis2, Mstn, Myod1, Neu1, Pax7, Paxbp1, Pitx2, Ppard, Snhg15, Sox15, Zfp609
